microRNA set: positive regulation of catalytic activity
Species: Mus musculus
Database: miEAA, miRPathDB GO Biological process mature

microRNAs (2):
- mmu-miR-1948-3p
- mmu-miR-654-5p
